Organism: Caenorhabditis elegans
Source: GTRD 18.06
Method: at least one ChIP-seq meta-cluster of the factor in the promoter, -1000 to +100 bp from the transcription start site

Bound genes (62):
- K10D2.5 (uncharacterized protein)
- C41C4.15 (ncRNA)
- nrde-2 (Nuclear exosome regulator NRDE2)
- F57F5.t1 (tRNA-Ile)
- H09I01.2 (ncRNA)
- cpr-9 (Peptidase C1A papain C-terminal domain-containing protein)
- eel-1 (HECT-type E3 ubiquitin transferase)
- C51F7.3 (ncRNA)
- F30H5.4 (ncRNA)
- wrt-3 (Warthog protein 3)
- T27A3.9 (ncRNA)
- idhg-1 (Isocitrate dehydrogenase)
- F41D9.t3 (tRNA-Asn)
- C41C4.11 (ncRNA)
- ZK994.t2 (tRNA-Lys)
- T19B4.9 (ncRNA)
- F15G9.t2 (tRNA-Ala)
- mrps-28 (Mitochondrial Ribosomal Protein, Small)
- F15G9.t1 (tRNA-Ala)
- mir-51 (ncRNA)
- T19B4.8 (ncRNA)
- T21B4.18 (ncRNA)
- ndua-2 (NADH dehydrogenase)
- T21B4.19 (ncRNA)
- W03C9.9 (ncRNA)
- C04G6.12 (ncRNA)
- chst-1 (Carbohydrate sulfotransferase chst-1)
- F15G9.8 (ncRNA)
- F57F5.7 (ncRNA)
- C51F7.4 (ncRNA)
- gcy-33 (Soluble guanylate cyclase gcy-33;guanylate cyclase)
- C46C2.8 (ncRNA)
- B0334.12 (ncRNA)
- C41C4.9 (uncharacterized protein)
- T13C5.6 (Phosphatidic acid phosphatase type 2/haloperoxidase domain-containing protein)
- F36H1.17 (ncRNA)
- 21ur-13979 (ncRNA)
- ZK265.10 (ncRNA)
- T21B4.t1 (tRNA-Ile)
- F32E10.10 (ncRNA)
- emb-1 (Anaphase-promoting complex subunit emb-1)
- ZK643.9 (ncRNA)
- C14F11.14 (ncRNA)
- H09I01.4 (ncRNA)
- C04A11.t1 (tRNA-Leu)
- mlcd-1 (Malonyl-CoA decarboxylase, mitochondrial)
- dnj-29 (J domain-containing protein)
- F38E11.14 (ncRNA)
- ZK994.7 (ncRNA)
- twk-5 (Potassium channel domain-containing protein)
- T06C12.16 (ncRNA)
- K12H4.5 (uncharacterized protein)
- T02E1.9 (ncRNA)
- spcs-3 (Signal peptidase complex subunit 3)
- T03F7.14 (ncRNA)
- fld-1 (TLC domain-containing protein fld-1)
- Y43F8C.22 (ncRNA)
- T03F7.8 (ncRNA)
- prp-19 (Pre-mRNA-processing factor 19)
- atad-3 (ATPase family AAA domain-containing protein 3)
- sre-23 (Serpentine Receptor, class E (Epsilon))
- T27A3.12 (ncRNA)

Factor: fkh-6 (Forkhead transcription factor fkh-6)
